# positive regulation of autophagy

Organism: Homo sapiens
Source: Harmonizome dataset GO Biological Process Annotations 2015
Set type: biological process

Any process that activates, maintains or increases the rate of autophagy. Autophagy is the process in which cells digest parts of their own cytoplasm. (Gene Ontology, GO_0010508)

Genes (39):
- AMBRA1 (autophagy and beclin 1 regulator 1)
- ATG4B (autophagy related 4B cysteine peptidase)
- ATG7 (autophagy related 7)
- BAD (BCL2 associated agonist of cell death)
- BECN1 (beclin 1)
- BNIP3 (BCL2 interacting protein 3)
- DCN (decorin)
- ELAPOR1 (endosome-lysosome associated apoptosis and autophagy regulator 1)
- FOXO1 (forkhead box O1)
- LARP1 (La ribonucleoprotein 1, translational regulator)
- LRRK2 (leucine rich repeat kinase 2)
- MTDH (metadherin)
- PAFAH1B2 (platelet activating factor acetylhydrolase 1b catalytic subunit 2)
- PARK7 (Parkinsonism associated deglycase)
- PIK3CB (phosphatidylinositol-4,5-bisphosphate 3-kinase catalytic subunit beta)
- PIM2 (Pim-2 proto-oncogene, serine/threonine kinase)
- PINK1 (PTEN induced kinase 1)
- PLEKHF1 (pleckstrin homology and FYVE domain containing 1)
- PRKAA1 (protein kinase AMP-activated catalytic subunit alpha 1)
- PRKAA2 (protein kinase AMP-activated catalytic subunit alpha 2)
- RAB12 (RAB12, member RAS oncogene family)
- RALB (RAS like proto-oncogene B)
- SCOC (short coiled-coil protein)
- SH3BP4 (SH3 domain binding protein 4)
- SIRT1 (sirtuin 1)
- SQSTM1 (sequestosome 1)
- SUPT5H (SPT5 homolog, DSIF elongation factor subunit)
- SVIP (small VCP interacting protein)
- TBC1D5 (TBC1 domain family member 5)
- TFEB (transcription factor EB)
- TMEM59 (transmembrane protein 59)
- TP53INP1 (tumor protein p53 inducible nuclear protein 1)
- TP53INP2 (tumor protein p53 inducible nuclear protein 2)
- TRIM13 (tripartite motif containing 13)
- ULK1 (unc-51 like autophagy activating kinase 1)
- UVRAG (UV radiation resistance associated)
- WAC (WW domain containing adaptor with coiled-coil)
- WDFY3 (WD repeat and FYVE domain containing 3)
- ZC3H12A (zinc finger CCCH-type containing 12A)

Link: http://amigo.geneontology.org/amigo/term/GO:0010508
